# apoplast

Organism: Homo sapiens
Source: Harmonizome dataset COMPARTMENTS Text-mining Protein Localization Evidence Scores
Set type: cellular component
Association: protein-cellular component associations from automated text-mining of biomedical literature
Measurement: association by text-mining

The cell membranes and intracellular regions in a plant are connected through plasmodesmata, and plants may be described as having two major compartments: the living symplast and the non-living apoplast. The apoplast is external to the plasma membrane and includes cell walls, intercellular spaces and the lumen of dead structures such as xylem vessels. Water and solutes pass freely through it. (Gene Ontology, GO_0048046)

Genes (117):
- PAOX (polyamine oxidase)
- DECR1 (2,4-dienoyl-CoA reductase 1)
- SOD2 (superoxide dismutase 2)
- VAX1 (ventral anterior homeobox 1)
- ATP6AP1 (ATPase H+ transporting accessory protein 1)
- IGHV3-30 (immunoglobulin heavy variable 3-30)
- MGAM (maltase-glucoamylase)
- DNAH8 (dynein axonemal heavy chain 8)
- MGAT1 (alpha-1,3-mannosyl-glycoprotein 2-beta-N-acetylglucosaminyltransferase)
- GSR (glutathione-disulfide reductase)
- PRODH (proline dehydrogenase 1)
- LMBRD1 (LMBR1 domain containing 1)
- SNN (stannin)
- CAT (catalase)
- SMR3B (submaxillary gland androgen regulated protein 3B)
- EFS (embryonal Fyn-associated substrate)
- GPHA2 (glycoprotein hormone subunit alpha 2)
- ZNF346 (zinc finger protein 346)
- IGSF9 (immunoglobulin superfamily member 9)
- POC1A (POC1 centriolar protein A)
- MGST3 (microsomal glutathione S-transferase 3)
- ATP12A (ATPase H+/K+ transporting non-gastric alpha2 subunit)
- ATP4A (ATPase H+/K+ transporting subunit alpha)
- FBP1 (fructose-bisphosphatase 1)
- SKAP2 (src kinase associated phosphoprotein 2)
- SLC44A2 (solute carrier family 44 member 2 (CTL2 blood group))
- ALG3 (ALG3 alpha-1,3- mannosyltransferase)
- TBX15 (T-box transcription factor 15)
- PPP3R2 (protein phosphatase 3 regulatory subunit B, beta)
- LSM4 (LSM4 homolog, U6 small nuclear RNA and mRNA degradation associated)
- ADH6 (alcohol dehydrogenase 6 (class V))
- KDELR1 (KDEL endoplasmic reticulum protein retention receptor 1)
- CYP4A22 (cytochrome P450 family 4 subfamily A member 22)
- ADH7 (alcohol dehydrogenase 7 (class IV), mu or sigma polypeptide)
- GUSB (glucuronidase beta)
- IFNA2 (interferon alpha 2)
- SAE1 (SUMO1 activating enzyme subunit 1)
- FRK (fyn related Src family tyrosine kinase)
- UGP2 (UDP-glucose pyrophosphorylase 2)
- SPX (spexin hormone)
- SCP2 (sterol carrier protein 2)
- COQ6 (coenzyme Q6, monooxygenase)
- COQ3 (coenzyme Q3, methyltransferase)
- SOD1 (superoxide dismutase 1)
- PSPH (phosphoserine phosphatase)
- OXT (oxytocin/neurophysin I prepropeptide)
- AKAP5 (A-kinase anchoring protein 5)
- MAFF (MAF bZIP transcription factor F)
- CYP4A11 (cytochrome P450 family 4 subfamily A member 11)
- TBCD (tubulin folding cofactor D)
- LOX (lysyl oxidase)
- HK1 (hexokinase 1)
- SRGAP3 (SLIT-ROBO Rho GTPase activating protein 3)
- YME1L1 (YME1 like 1 ATPase)
- HAL (histidine ammonia-lyase)
- CNTNAP2 (contactin associated protein 2)
- KMT2A (lysine methyltransferase 2A)
- CD3E (CD3 epsilon subunit of T-cell receptor complex)
- GANAB (glucosidase II alpha subunit)
- SIX5 (SIX homeobox 5)
- SLC15A4 (solute carrier family 15 member 4)
- PTOV1 (PTOV1 extended AT-hook containing adaptor protein)
- GLUL (glutamate-ammonia ligase)
- IL4I1 (interleukin 4 induced 1)
- LIN7A (lin-7 cell polarity scaffold A)
- SLC20A2 (solute carrier family 20 member 2)
- CYP51A1 (cytochrome P450 family 51 subfamily A member 1)
- ADH4 (alcohol dehydrogenase 4 (class II), pi polypeptide)
- AMT (aminomethyltransferase)
- AGL (amylo-alpha-1,6-glucosidase and 4-alpha-glucanotransferase)
- ALLC (allantoicase)
- TAP1 (transporter 1, ATP binding cassette subfamily B member)
- AKT3 (AKT serine/threonine kinase 3)
- UNK (unk zinc finger)
- CAND2 (cullin associated and neddylation dissociated 2 (putative))
- HRC (histidine rich calcium binding protein)
- GGT1 (gamma-glutamyltransferase 1)
- DUSP1 (dual specificity phosphatase 1)
- ADH1B (alcohol dehydrogenase 1B (class I), beta polypeptide)
- OGA (O-GlcNAcase)
- DNAI1 (dynein axonemal intermediate chain 1)
- MAT1A (methionine adenosyltransferase 1A)
- MDH2 (malate dehydrogenase 2)
- PYGB (glycogen phosphorylase B)
- PYGL (glycogen phosphorylase L)
- EXT1 (exostosin glycosyltransferase 1)
- PYGM (glycogen phosphorylase, muscle associated)
- MDH1 (malate dehydrogenase 1)
- GANC (glucosidase alpha, neutral C)
- PTMS (parathymosin)
- UBR5 (ubiquitin protein ligase E3 component n-recognin 5)
- AOC3 (amine oxidase copper containing 3)
- NLRX1 (NLR family member X1)
- TCIRG1 (T cell immune regulator 1, ATPase H+ transporting V0 subunit a3)
- OMG (oligodendrocyte myelin glycoprotein)
- CR2 (complement C3d receptor 2)
- ADH1A (alcohol dehydrogenase 1A (class I), alpha polypeptide)
- ME2 (malic enzyme 2)
- ATP6V0A2 (ATPase H+ transporting V0 subunit a2)
- ACP3 (acid phosphatase 3)
- LOXL1 (lysyl oxidase like 1)
- ALB (albumin)
- A4GALT (alpha 1,4-galactosyltransferase (P1PK blood group))
- MN1 (MN1 proto-oncogene, transcriptional regulator)
- RIMS1 (regulating synaptic membrane exocytosis 1)
- CYP20A1 (cytochrome P450 family 20 subfamily A member 1)
- CALR (calreticulin)
- MPG (N-methylpurine DNA glycosylase)
- PCSK6 (proprotein convertase subtilisin/kexin type 6)
- LDHAL6A (lactate dehydrogenase A like 6A)
- SERPINB8 (serpin family B member 8)
- SPARC (secreted protein acidic and cysteine rich)
- TFF3 (trefoil factor 3)
- ME1 (malic enzyme 1)
- CA8 (carbonic anhydrase 8 (inactive))
- CST4 (cystatin S)
- PFKM (phosphofructokinase, muscle)
